Organism: Homo sapiens
Source: DisGeNET, curated associations
Class: Disease or Syndrome

Associated genes (9):
- MPV17 (mitochondrial inner membrane protein MPV17): score 0.30; CTD; 1 papers
- NOS2 (nitric oxide synthase 2): score 0.30; CTD; 1 papers
- POLG (DNA polymerase gamma, catalytic subunit): score 0.30; CTD; 1 papers
- SCO1 (synthesis of cytochrome C oxidase 1): score 0.30; CTD; 1 papers
- SOD2 (superoxide dismutase 2): score 0.30; CTD; 1 papers
- NOL3 (nucleolar protein 3): score 0.30; CTD; 1 papers
- FOXRED1 (FAD dependent oxidoreductase domain containing 1): score 0.30; CTD; 1 papers
- NUBPL (NUBP iron-sulfur cluster assembly factor, mitochondrial): score 0.30; CTD; 1 papers
- MGME1 (mitochondrial genome maintenance exonuclease 1): score 0.30; CTD; 1 papers

Disease: Electron Transport Chain Deficiencies, Mitochondrial
UMLS: C0949855
